Organism: Pseudomonas aeruginosa PAO1
Source: Gene Ontology annotations
Aspect: molecular function
Evidence codes: IBA biological aspect of ancestor; IEA electronic annotation

Genes annotated directly (2):
- ribB (3,4-dihydroxy-2-butanone-4-phosphate synthase): enables, IBA
- ribA: enables, IEA; IBA

GO term: GTP cyclohydrolase II activity
Catalysis of the reaction: GTP + 4 H2O = 2,5-diamino-6-hydroxy-4-(5-phosphoribosylamino)-pyrimidine + formate + 3 H+ + 2 phosphate.
Identifier: GO:0003935
Parent terms: is a GTP cyclohydrolase activity
